Organism: Mus musculus
Source: MSigDB 2026.2.Mm, BioCarta pathways

Members (10):
- Cd28 (CD28 antigen)
- Cd4 (CD4 antigen)
- Cd40 (CD40 antigen)
- Cd40lg (CD40 ligand)
- Cd80 (CD80 antigen)
- Fas (Fas cell surface death receptor)
- Fasl (Fas ligand)
- Il10 (interleukin 10)
- Il2 (interleukin 2)
- Il4 (interleukin 4)

Set: BIOCARTA_ASBCELL_PATHWAY
Antigen Dependent B Cell Activation. A key part of the immune system is the production of immunoglobulins (antibodies) by B cells to bind and inactivate specific foreign antigens. The body produces B cells with a wide range of antigen specificities in the immunoglobulin B cell receptor, one antigen specificity per cell. When the B cell receptor immunoglobulin binds antigen, that cell is activated to proliferate and create plasma cells secreting immunoglobulins to bind that specific antigen. B cell activation also creates memory cells with the same antigen specificity that do not actively secrete immunoglobulin but provide for rapid future immune responses to the same antigen. B cells are not activated by antigen on their own, but require interaction with helper CD4+ T cells to become activated and proliferate. The B cell first expresses immunoglobulin on the cell surface as the B cell receptor. If the B cell receptor immunoglobulin binds specific antigen, then the cell internalizes the antigen and presents it to T cells in MHC II, where it is recognized by the T cell receptor. In addition to the interaction between the T cell receptor and the B cell MHC-antigen, T cell interaction with the B cell involves additional positive and negative regulatory signals. CD40 interaction with CD40L and CD28 interaction with CD80 provide positive costimulatory signals that stimulate B cell activation and proliferation. T cell receptor activation induces expression of molecules like the CD40 ligand that modulate the B cell-T cell interaction. The CD40-CD40L interaction induces cytokine production and expression of other genes and alters the fate of the B cell involved in the interaction. If the interaction between CD40 and CD40L is prolonged, the B cell can be induced to become a memory cell rather than a plasma cell. Fas ligand binding to Fas between B and T cells may negatively modulate B cell activation, inducing apoptosis that limits B cell proliferation and activation. Cytokines like IL-2, IL-4 and IL-10 also play an important role in B cell activation.
